Organism: Homo sapiens
Source: Orphanet rare diseases and associated genes

Associated genes (1):
- GLB1 (galactosidase beta 1): disease-causing germline mutation(s), PMID:24156116

Disease: Mucopolysaccharidosis type 4B
Identifier: ORPHA:309310
Parent terms: is a Mucopolysaccharidosis type 4
